# Vascular Malformations_Somatic

Organism: Homo sapiens
Source: PanelApp Australia gene panels (green: diagnostic grade; amber: borderline; red: low evidence)

This panel contains genes that cause vascular malformations as a result of somatic mutations and is suitable for use when affected tissue is being tested. If a germline disorder is suspected, please use the Vascular Malformations_Germline panel.

Genes on the panel (25):
- GLMN (glomulin): green, (monoallelic; Glomuvenous malformations (138000)) PMID:11845407
- KDR (kinase insert domain receptor): red, (other; Hemangioma, capillary infantile, somatic, MIM#	602089) PMID:11807987 PMID:18931684
- RASA1 (RAS p21 protein activator 1): green, (monoallelic; Capillary malformation-arteriovenous malformation 1 (608354)) PMID:31300548 PMID:30635911
- MAP2K1 (mitogen-activated protein kinase kinase 1): green, (other; Arteriovenous malformation; Intramuscular fast-flow vascular anomaly) PMID:31486960 PMID:28190454
- PIK3CA (phosphatidylinositol-4,5-bisphosphate 3-kinase catalytic subunit alpha): green, (other; Megalencephaly-capillary malformation (MCAP) syndrome; Cowden syndrome 5 615108) PMID:22729224 PMID:23246288
- MTOR (mechanistic target of rapamycin kinase): amber, (other; Smith-Kingsmore syndrome 616638; Focal cortical dysplasia, type II, somatic 607341) PMID:29174369 PMID:28892148
- HRAS (HRas proto-oncogene, GTPase): green, (other; Vascular malformation/overgrowth syndromes; Extracranial arteriovenous malformations) PMID:31160609 PMID:31637524
- ENG (endoglin): green, (monoallelic; Telangiectasia, hereditary hemorrhagic, type 2 (600376)) PMID:21378382
- KRAS (KRas proto-oncogene, GTPase): green, (other; Arteriovenous malformation of the brain, somatic 108010; Vascular malformation) PMID:30677207 PMID:30544177
- ACVRL1 (activin A receptor like type 1): green, (monoallelic; Telangiectasia, hereditary hemorrhagic, type 2 (600376)) PMID:21378382
- SOS1 (SOS Ras/Rac guanine nucleotide exchange factor 1): amber, (monoallelic; Noonan syndrome 4 610733) PMID:29907801
- GNAQ (G protein subunit alpha q): green, (other; Sturge-Weber syndrome, somatic, mosaic 185300; Capillary malformations, congenital, 1, somatic, mosaic 163000) PMID:30920161
- NRAS (NRAS proto-oncogene, GTPase): green, (other; Kaposiform lymphangiomatosis; Sporadic vascular malformation) PMID:30542204 PMID:29461977
- GNA11 (G protein subunit alpha 11): green, (other; Somatic hemangioma; Phacomatosis pigmentovascularis, somatic) PMID:30677207
- BRAF (B-Raf proto-oncogene, serine/threonine kinase): green, (other; Sporadic vascular malformations) PMID:29316280 PMID:30544177
- AKT1 (AKT serine/threonine kinase 1): green, (other; Cowden syndrome 6 615109; Proteus syndrome, somatic 176920)
- MET (MET proto-oncogene, receptor tyrosine kinase): amber, (other; lymphovenous malformation; overgrowth)
- EPHB4 (EPH receptor B4): amber, (monoallelic; Capillary malformation-arteriovenous malformation) PMID:31300548 PMID:30760892
- GNA14 (G protein subunit alpha 14): green, (other; Tufted angioma; vascular tumours) PMID:31423605 PMID:31707589
- GJA4 (gap junction protein alpha 4): green, (other; Cavernous hemangioma)
- PIK3R1 (phosphoinositide-3-kinase regulatory subunit 1): green, (other; capillary malformation MONDO:0016231, PIK3R1-related) PMID:29174369 PMID:34040190
- MAP3K3 (mitogen-activated protein kinase kinase kinase 3): green, (other; Verrucous venous malformation; Cerebral cavernous malformations 5, MIM# 621032) PMID:10700190 PMID:25728774
- GNB2 (G protein subunit beta 2): red, (monoallelic; Sturge-Weber syndrome, somatic, mosaic) PMID:34124757
- TEK (TEK receptor tyrosine kinase): green, (monoallelic; Venous malformations, multiple cutaneous and mucosal (600195); Blue rubber bleb naevus syndrome) PMID:27519652
- AKT3 (AKT serine/threonine kinase 3): green, (monoallelic; Megalencephaly-polymicrogyria-polydactyly-hydrocephalus syndrome 2 (615937))

Parent terms: is a Cardiovascular disorders
